NS 521 oxalate
Homo sapiens, Probes & Drugs

Targets (6):
- CHRM1 (cholinergic receptor muscarinic 1): biochemical pActivity 4.95
- CYP2D6 (cytochrome P450 family 2 subfamily D member 6 (gene/pseudogene)): biochemical pActivity 5.5
- KDM4E (lysine demethylase 4E): biochemical pActivity 4.65
- NFO: biochemical pActivity 4.6
- NPSR1 (neuropeptide S receptor 1): biochemical pActivity 4.5
- PMP22 (peripheral myelin protein 22): biochemical pActivity 4.02
